Organism: Homo sapiens
Source: ChEA3 tissue library, muscle
Content: genes co-expressed with the factor in samples of this tissue

Co-expressed genes (300):
CSKMT, NOP56, TMC5, GBP1P1, TMEM107, RPL21, EIF4A2, TAF1D, CTC1, ZNF75A, RABGGTB, SNHG32, GNL3, RBMX, RP11-701H24.9, CCNL1, HES7, NOP58, CCAR1, PCNX2, RPL23A, BLTP3A, CDKL1, CDC5L, UBAP2,
MAGED4, DKC1, RP11-342F17.1, RANBP1, PHB2, FCGR2A, NPM1P14, TRO, C19orf48P, NEK8, H2BC6, RTL1, DDX39B, AHSP, SETP5, ABCB5, HINT3, C12orf57, KLLN, HPGDS, AC104389.1, SIAE, CTD-3105H18.16, TUBA5P, SCUBE2,
LNP1, AC003002.6, PMS2P7, CTD-2554C21.1, EMX2, VSIG8, CCDC134, PPM1N, WRAP53, RPS2P45, SFTPA1, ZNF628, PRPF3, RPL3, AC003002.4, C19orf44, CYB5D2, GCM1, CPA5, GYPB, ZBED8, UST, NOS2P1, H2BC7, H2BC15,
RP11-54D18.2, PROCA1, CLDND2, HOXA10-HOXA9, H3C6, SLC25A48, WBP1, ZIC4, U91328.2, NDUFS7, DBP, SEPTIN7P9, RFESD, AD000671.6, RP1-169K13.3, DLX6, SNHG33, SPAG6, KLHL35, CFAP210, LRRC37A9P, QRICH1, IP6K2, CEP83, PMS2P2,
CCDC28A-AS1, CELF5, RBM14-RBM4, H4C9, MFSD8, COX7C, H2BC18, METTL14, HEMGN, ATRIP, HES1, CYP2D7, SPATA31F1, ARHGEF40, C19orf81, AC004980.7, H2AC12, ARHGAP11B, H1-12P, H4C16, AC008686.1, P2RY12, MRPL55, HNRNPA1P12, AL358852.1,
RPL7P46, ZSCAN23, SYCP3, SLU7, POU2F3, C2CD4B, BICDL2, LRRC37A, DNAI7, RPL17, AC004386.4, H2BC8, SUGP1, GHSR, RP11-43P5.1, RP5-874C20.8, KB-1592A4.16, PAQR5, RP11-1K3.1, GARIN5B, MIA-RAB4B, HNRNPA1P15, CDC42SE1, BOLA1, HSP90AA4P,
CATIP, EPHX3, RPL37AP1, BCDIN3D, LRRC37A3, TRBV30, IWS1, RP1-47A17.1, DNAJB5P1, CCNB3, PDGFA, H2BP2, USF1, ZNF638, RP4-639J15.2, TRMT10A, MTERF2, PCDHA14, RP11-339F13.2, RBM43P1, AC083899.1, NCF1B, ZNF324B, AGTR2, MRPL37P1,
RP11-435I10.5, H4C5, YPEL5P3, GSTA7P, SETP7, CTD-2561J22.3, AC015922.5, SOWAHA, SLC2A7, H3C10, IFITM5, UGT1A9, HBZP1, RP11-638L3.4, SDR42E2, ABHD17AP4, AC092066.6, CH17-39B16.2, PRSS57, RP11-644F5.15, XXBAC-B33L19.15, USP43, AC007906.1, KRT28, CHCHD3P3,
OR7E148P, ALDOB, LRP2BP, RNF126P1, CTD-2006C1.10, HNRNPCL4, AC010522.1, RP11-400G3.5, RP11-613M5.1, AC006427.2, TMCC1P1, DNAJC17, RP11-795H16.2, CALR3, RP11-589N15.1, LONRF2P2, HMGB3P2, RP11-347H15.2, RP11-382N13.3, RP1-261G23.4, RETN, TM4SF4, PCMTD1P7, CGA, EXOC5P1,
MARK3P3, RP11-342F17.2, TRGV10, VN2R19P, RPS3AP33, RP11-511I11.1, MSGN1, CXCL17, F9, H2BC12L, ATP6V1C2, GSTA9P, RP5-1132H15.3, ZBED2, AP001258.5, RP11-259P6.3, XXBAC-B562F10.12, SUMO1P4, CDPF1, CR1L, CTD-2213F21.1, HBZ, RP11-263F14.3, KCNMB2, SCGB1C1,
SOX1, RP11-290H9.2, RP11-318A15.7, PGAM3P, PKD2L1, MEP1B, UGT1A10, RP11-727F15.14, METTL15, ING1, H2AC17, ELMO3, CREB3L3, GRK1, RP11-540D14.8, GYPA, DDX11L16, LIN37, MS4A5, RFPL4AP6, CSH1, C7orf33, CAPSL, VTI1BP4, FRMPD2B,
TRAF6, AC255093.1, SMG8, XXBAC-BPG248L24.12, SDR16C5, C20orf173, RP11-567M21.3, KRT18P11, POP4, ING4, EEF1E1-BLOC1S5, RP11-108O10.8, DYNLT4, ZNF566, SLC2A13P1, CTD-2245F17.3, HPCA, HNRNPA3P11, RP11-423F24.3, FAM110B, RP11-413E6.2, RP11-305B6.1, SLFN14, ANKRD34A, PHOSPHO1

Transcription factor: ZBED9 (SCAN domain containing 3)
